Organism: Homo sapiens
Source: Harmonizome dataset HMDB Metabolites of Enzymes
Set type: metabolite
Association: protein-metabolite associations by manual literature curation
Measurement: association by literature curation

Genes (34):
APOA1, APOA4, APOA5, APOB, APOC3, APOE, CD36, CEL, CES1, CETP, CPT1A, CPT1B, CPT2, DGAT1, DGAT2, LIPA, LIPC, LIPE, LIPF, LIPG, LPL, MGLL, MOGAT1, MOGAT2, MOGAT3,
MTTP, P4HB, PLB1, PNLIP, PNLIPRP1, PNLIPRP2, PNPLA3, PNPLA4, SLC27A1

Set: TG(20:3n6/22:0/20:3n6)
Link: http://www.hmdb.ca/metabolites/HMDB53713
